microRNA set: GO0001778 plasma membrane repair
Species: Homo sapiens
Database: miEAA, miRWalk GO mature

microRNAs (8):
- hsa-miR-34a-5p
- hsa-miR-505-3p
- hsa-miR-197-3p
- hsa-miR-92a-3p
- hsa-miR-26a-5p
- hsa-miR-23a-3p
- hsa-miR-106b-3p
- hsa-miR-92b-3p
